Organism: Homo sapiens
Source: Harmonizome dataset CTD Gene-Disease Associations
Set type: disease
Association: gene-disease associations by manual literature curation
Measurement: association by literature curation

Genes (34):
- PCSK5 (proprotein convertase subtilisin/kexin type 5)
- RPS6KA3 (ribosomal protein S6 kinase A3)
- TGFB2 (transforming growth factor beta 2)
- MIR17HG (miR-17-92a-1 cluster host gene)
- NPPC (natriuretic peptide C)
- SLC26A2 (solute carrier family 26 member 2)
- CHRNG (cholinergic receptor nicotinic gamma subunit)
- TRPS1 (transcriptional repressor GATA binding 1)
- SH3PXD2B (SH3 and PX domains 2B)
- TMCO1 (transmembrane and coiled-coil domains 1)
- ZIC3 (Zic family zinc finger 3)
- CBFB (core-binding factor subunit beta)
- CHUK (component of inhibitor of nuclear factor kappa B kinase complex)
- ITGB1BP1 (integrin subunit beta 1 binding protein 1)
- IFT80 (intraflagellar transport 80)
- ANK1 (ankyrin 1)
- AFF4 (ALF transcription elongation factor 4)
- DLX5 (distal-less homeobox 5)
- IGF2 (insulin like growth factor 2)
- KIF3A (kinesin family member 3A)
- NIPBL (NIPBL cohesin loading factor)
- GLB1 (galactosidase beta 1)
- BMPR1B (bone morphogenetic protein receptor type 1B)
- TP53 (tumor protein p53)
- HOXD11 (homeobox D11)
- SLC34A1 (solute carrier family 34 member 1)
- ST7L (suppression of tumorigenicity 7 like)
- CNOT7 (CCR4-NOT transcription complex subunit 7)
- RUNX2 (RUNX family transcription factor 2)
- POU3F1 (POU class 3 homeobox 1)
- ANXA4 (annexin A4)
- LIX1 (limb and CNS expressed 1)
- KIRREL2 (kirre like nephrin family adhesion molecule 2)
- GLYATL1 (glycine-N-acyltransferase like 1)

Gene set: Bone Diseases, Developmental
Link: http://ctdbase.org/detail.go?type=disease&acc=MESH:D001848
